mitotic spindle astral microtubule end (GO:1905721)
Rattus norvegicus, miEAA, GO Annotations indirect mature

microRNAs (1):
- rno-miR-290
